Organism: Homo sapiens
Source: Gene Ontology annotations
Aspect: cellular component
Evidence codes: IPI physical interaction

Genes annotated directly (1):
- CAT: part of, IPI PMID:10656833

GO term: catalase complex
A protein-containing complex that is capable of catalase activity.
Identifier: GO:0062151
Parent terms: is a oxidoreductase complex
